avascular
Homo sapiens, Harmonizome dataset GeneRIF Biological Term Annotations

Set type: biological term
Association: gene-biological term associations from literature-supported statements describing functions of genes
Measurement: association by literature curation

Genes (20):
- ABCB1 (ATP binding cassette subfamily B member 1)
- AGT (angiotensinogen)
- BMP2 (bone morphogenetic protein 2)
- BMP6 (bone morphogenetic protein 6)
- CNMD (chondromodulin)
- COL18A1 (collagen type XVIII alpha 1 chain)
- COL2A1 (collagen type II alpha 1 chain)
- FGF2 (fibroblast growth factor 2)
- HLA-DRB1 (major histocompatibility complex, class II, DR beta 1)
- LEP (leptin)
- LIPC (lipase C, hepatic type)
- NOS3 (nitric oxide synthase 3)
- SEMA3D (semaphorin 3D)
- SERPINE1 (serpin family E member 1)
- SREBF2 (sterol regulatory element binding transcription factor 2)
- THSD1 (thrombospondin type 1 domain containing 1)
- TNFRSF11A (TNF receptor superfamily member 11a)
- TNFSF11 (TNF superfamily member 11)
- VEGFA (vascular endothelial growth factor A)
- XIAP (X-linked inhibitor of apoptosis)
